Organism: Mus musculus
Source: miEAA, miRTarBase mature

microRNAs (1):
- mmu-miR-181a-5p

microRNA set: Mpp5
